# regulation of lysosomal membrane permeability

Organism: Drosophila melanogaster
Source: Gene Ontology annotations
Aspect: biological process
Evidence codes: IBA biological aspect of ancestor

Any process that modulates the frequency, rate or extent of the passage or uptake of molecules by the lysosomal membrane.

Genes annotated directly (1):
- CG14767 (uncharacterized protein): involved in, IBA

Identifier: GO:0097213
Synonyms: regulation of lysosome membrane permeability
Parent terms: is a regulation of membrane permeability
